Disease: immunodeficiency 34
Species: Rattus norvegicus
Database: Rat Genome Database disease ontology annotations
Description: A phagocyte bactericidal dysfunction characterized by impaired respiratory burst in all types of phagocytes and increased susceptibility to infection by poorly virulent mycobacteria that has material basis in hemizygous mutation in the CYBB gene on chromosome Xp21.1-p11.4.
Identifier: DOID:0112000
Synonyms: AMCBX2; Atypical Mycobacterial Infection, Disseminated, X-Linked 2; Atypical Mycobacterial Infection, Familial Disseminated, X-Linked 2; IMD34; X-linked familial atypical mycobacteriosis 2; X-linked immunodeficiency 34, mycobacteriosis
Parent terms: is a X-linked recessive disease; is a phagocyte bactericidal dysfunction; is a Nontuberculous Mycobacterium Infections
Evidence codes: ISO sequence orthology

Genes annotated directly (1):
- Cybb (cytochrome b-245 beta chain): ISO from CTD; ISO from OMIM; ISO from ClinVar PMID:11162142
